Set: Beta defensins
Species: Homo sapiens
Database: Harmonizome dataset Reactome Pathways 2024
Link: https://reactome.org/PathwayBrowser/#/R-HSA-1461957
Set type: pathway
Association: protein-pathway associations from curated pathways
Measurement: association by literature curation

Genes (36):
DEFB127, DEFB109B, DEFB113, DEFB110, DEFB130A, DEFB103A, DEFB116, DEFB121, DEFB119, DEFB105A, DEFB128, DEFB4A, CCR6, DEFB129, DEFB114, DEFB118, DEFB1, DEFB131A, DEFB136, DEFB124, DEFB115, DEFB108B, DEFB125, DEFB130B, DEFB135,
TLR1, DEFB112, TLR2, DEFB132, DEFB107A, DEFB126, DEFB104A, DEFB134, CCR2, DEFB123, DEFB106A
